Gene list: Abnormal Dentate Gyrus Morphology MP:0000812
Species: Mus musculus
Database: Enrichr library MGI Mammalian Phenotype Level 4 2024
Set type: genes associated with a phenotype
Resource: http://www.informatics.jax.org/

Genes (66):
Sp4 Cav1 Dab1 Cspg4 Mecp2 Psen1 Abi2 Slc6a8 Slc2a8 Usp14 Nr2e1 Atat1 Zbtb20 Nsun5 Apc2 Bdnf Mbd1 Tlr3 Klf7 Fmr1 Atp1a3 Fzd9 Rogdi Hivep2 Sox11
Nos3 Cdk5r1 Trio Pomgnt1 Fkrp Zfp521 Mapt Lrp8 Fabp7 Neurog2 Cpap Map1b Cdk5 Mdk Wls Arx Tcf4 Pomk Lrrtm4 Reln Cln3 Fshr Pou1f1 Prkab1 Neurod1
Clstn3 Dffa Pafah1b1 Btg1 Nfix Kmt2d Tuba1a Fyn Pura Hdac2 Camk2a Cxcr4 Cit Atp6v0a1 Trp73 Dyrk1a
